Organism: Homo sapiens
Source: miEAA, NPInter mature

microRNAs (85):
hsa-miR-100-5p, hsa-miR-103a-2-5p, hsa-miR-106a-3p, hsa-miR-106b-3p, hsa-miR-1251-5p, hsa-miR-1271-3p, hsa-miR-130a-3p, hsa-miR-136-3p, hsa-miR-139-3p, hsa-miR-143-3p, hsa-miR-144-3p, hsa-miR-145-3p, hsa-miR-1470, hsa-miR-151a-3p, hsa-miR-151b, hsa-miR-17-3p, hsa-miR-182-3p, hsa-miR-186-3p, hsa-miR-199a-5p, hsa-miR-199b-5p, hsa-miR-20a-3p, hsa-miR-20b-3p, hsa-miR-218-1-3p, hsa-miR-219a-5p, hsa-miR-23a-3p,
hsa-miR-23b-3p, hsa-miR-23c, hsa-miR-25-3p, hsa-miR-300, hsa-miR-302a-3p, hsa-miR-302b-3p, hsa-miR-3064-3p, hsa-miR-31-5p, hsa-miR-3129-5p, hsa-miR-323a-3p, hsa-miR-330-3p, hsa-miR-335-3p, hsa-miR-340-5p, hsa-miR-346, hsa-miR-362-5p, hsa-miR-363-5p, hsa-miR-367-3p, hsa-miR-369-3p, hsa-miR-371a-3p, hsa-miR-372-3p, hsa-miR-373-3p, hsa-miR-374a-3p, hsa-miR-374b-3p, hsa-miR-374c-5p, hsa-miR-377-3p,
hsa-miR-378c, hsa-miR-378h, hsa-miR-379-3p, hsa-miR-381-3p, hsa-miR-384, hsa-miR-410-3p, hsa-miR-422a, hsa-miR-424-5p, hsa-miR-425-5p, hsa-miR-433-3p, hsa-miR-4644, hsa-miR-4770, hsa-miR-485-3p, hsa-miR-489-3p, hsa-miR-500b-5p, hsa-miR-5195-3p, hsa-miR-519d-3p, hsa-miR-520d-5p, hsa-miR-524-3p, hsa-miR-525-3p, hsa-miR-526b-3p, hsa-miR-539-3p, hsa-miR-582-3p, hsa-miR-6088, hsa-miR-655-3p,
hsa-miR-665, hsa-miR-670-5p, hsa-miR-6835-3p, hsa-miR-6884-5p, hsa-miR-7-2-3p, hsa-miR-9-5p, hsa-miR-92a-1-5p, hsa-miR-92b-3p, hsa-miR-93-3p, hsa-miR-96-5p

microRNA set: SRGAP3
